# ICD10:F39

Organism: Homo sapiens
Source: DISEASES (Jensen lab), knowledge channel; confidence from 1 to 5

Genes annotated directly: confidence 5, MedlinePlus (7):
OPN4, CRY2, CLOCK, PER2, HTR2A, NPAS2, BMAL1
